PLXNC1 human tf ARCHS4 coexpression
Homo sapiens, Enrichr library ARCHS4 TFs Coexp

Set type: genes whose expression correlates most with the named gene across public RNA-seq samples
Resource: http://amp.pharm.mssm.edu/archs4

Genes (299):
SAMHD1, APOBEC3A, C19orf38, MX2, FPR2, LRRK2, BST1, DOK3, CMTM6, CFLAR, ADGRE1, TYROBP, ARHGAP30, CFP, GIMAP8, ITGAM, SEMA4A, FCGR3A, TAGAP, SPATA20P1, TRANK1, TREM1, CLEC4E, STK10, ARHGAP26,
ACAP2, DOCK2, IQGAP1, SEMA4D, CYTH4, S100A8, CCR1, IGF2R, TMEM71, MAP3K3, NLRC4, AC018755.18, PPP1R18, PIK3R5, MGAM, TNFRSF1B, RP11-47G11.2, STK4, APBB1IP, PIK3CD, ARHGAP25, PROK2, MPEG1, WIPF1, DOCK11,
AQP9, FCGR2C, PLBD1, SIRPB2, ARHGAP27, CHST11, CLEC12B, AC013264.1, PPM1M, ITM2B, SIRPA, STAT6, LIMK2, VNN2, CXCR1, LILRB3, GLT1D1, EVI2A, OR52K3P, ACSL1, USP15, RPS6KA1, PTPN6, STAT5B, ZDHHC18,
CXCR2, MYO9B, SELL, NCF4, CDC42SE1, RP4-576H24.2, FBXL5, SLC12A6, MARCKSL1P1, HRH2, PREX1, CCR3, THEMIS2, JAML, EVI2B, DENND3, MAP3K1, SH3BP2, TUT7, PRKCD, TLR4, SPI1, LST1, CHST15, DDX60L,
SORL1, TLR8, NPL, P2RY13, ADIPOR1, GMIP, LILRA1, CEACAM3, APAF1, OGFRL1, SLC45A4, PTAFR, PTPRJ, PLCB2, RASSF2, ARHGAP9, CASP1, FGR, FGL2, NCF1, CPPED1, OSCAR, ALOX5, RASGRP4, FAM157A,
AKNA, CTSS, HCAR2, OSBPL8, LYN, VAV1, S100A9, FCN1, FMNL1, PILRA, TECPR2, HLA-B, SIRPB1, CEACAM4, IGSF6, CLEC4D, SYK, LILRB2, NCOA4, ATG16L2, IL17RA, ARHGAP45, SMCHD1, CSF3R, R3HDM4,
DPEP2, GBP2, MCL1, SLC12A9, PSTPIP1, SETX, RESF1, CD300LB, GVINP1, LCP2, MMP25, HLA-C, CD53, FFAR2, FCGR3B, LILRA6, MEFV, ICAM3, ADGRE3, TMEM154, NAIP, LCP1, ITGAX, NAMPT, TNFRSF10C,
FLI1, N4BP1, NOD2, TLR2, NLRP12, RASSF3, PLEKHO2, MYO1F, ADAM8, VASP, SLC11A1, ADGRE2, NFAM1, ITGB2, S100A12, WAS, IL6R, NCKAP1L, IRAK3, ADCY7, CR1, C5AR1, LRRC25, MXD1, CLEC12A,
HCK, GPSM3, ABTB1, EFHD2, ANKRD44, FCGR1A, MOB3A, SLC6A6, MCTP2, FRAT2, PIK3AP1, NADK, IRF2, PICALM, RP11-814E24.3, HLA-E, SSH2, CARD8, RIPOR2, RGS2, AKAP13, HCG27, SIGLEC10, TLR6, SECTM1,
DOCK5, MNDA, ADGRG3, CYBB, SIGLEC5, PCNX1, LAPTM5, IL1R2, DPYD, STEAP4, XPO6, LITAF, FCGR1BP, CASP4, ARRB2, SLC25A37, HCLS1, LIPN, GLIPR2, CLEC7A, LYST, MAPK14, DOCK8, BACH1, NHSL2,
CSF2RB, GCA, MARF1, KCNE3, NBEAL2, ADGRE5, ARAP1, SPOPL, MAP3K2, NIBAN1, AGO4, SMAP2, FRAT1, BTN3A1, GOLGA5P1, STX11, LILRA5, RNF149, SLC46A2, TBXAS1, RASSF5, YPEL3, KDM7A, SIGLEC9, AOAH,
NCF1B, NCF2, PARP14, VSIR, HK3, FGD3, TXNIP, MYD88, FYB1, LSP1, BCL6, SIGLEC14, DYSF, TREML4, PARP8, RGS14, MEGF9, CYP4F3, FPR1, PTPRC, NCF1C, LILRA2, AP5B1, STARD5
